# TORIPALIMAB-TPZI

Organism: Homo sapiens
Source: DGIdb

Targets (5):
- BRAF (B-Raf proto-oncogene, serine/threonine kinase): JAX-CKB
- CD274 (CD274 molecule): JAX-CKB
- KIT (KIT proto-oncogene, receptor tyrosine kinase): JAX-CKB
- NRAS (NRAS proto-oncogene, GTPase): JAX-CKB
- PIK3CA (phosphatidylinositol-4,5-bisphosphate 3-kinase catalytic subunit alpha): JAX-CKB
